Gene list: mmu-miR-140
Species: Mus musculus
Database: Enrichr library TargetScan microRNA 2017
Set type: predicted targets of a microRNA
Resource: http://www.targetscan.org/

Genes (1586):
Grp, Aadacl4, Aadat, Aak1, Aasdhppt, Abca1, Abca3, Abcb9, Abcc10, Abcc4, Dcc, Abhd13, Abhd5, Abhd6, Abi1, Abi2, Abl1, Acbd3, Acer3, Ackr2, Ccr9, Acot13, Acox1, Acox3, Acp2, Acsbg1,
Acsl4, Acsl5, Acsl6, Acss3, Actr3b, Acvr2b, Adam10, Adam22, Adam28, Adam9, Adamts17, Adamts5, Adamts6, Adarb1, Adarb2, Adcy10, Adcy6, Adgrd1, Adgrf2, Adgrl4, Adnp2, Aen, Afap1l1, Afdn, Aff2,
Aff4, Aftph, Aggf1, Agpat3, Ahr, Ajap1, Ak2, Ak3, Akain1, Akap11, Akirin2, Akt2, Aldh1b1, Aldh3a2, Aldh5a1, Alg10, Alk, Alkbh1, Alox12, Als2, Amer1, Amer2, Amer3, Amfr, Ammecr1l,
Angpt2, Angptl1, Angptl4, Ank2, Ankib1, Ankrd10, Ankrd17, Ankrd33b, Ankrd52, Anks4b, Ano6, Ano7, Anpep, Antxr2, Apaf1, Aph1b, Apobec4, Apoo, Appbp2, Appl1, AQP12A, AQP12B, Aqp2, Aqp4, Aqp7,
Arf6, Arhgap20, Arhgap27, Arhgap5, Arhgap6, Arhgef12, Arhgef15, Arhgef18, Arhgef28, Arhgef33, Arhgef39, Arhgef40, Arhgef6, Arid4a, Arih1, Arl13a, Arl14, Arl15, Arl2bp, Arl8a, Armcx6, Arsk, Artn, Asb6, Ascl1,
Astn1, Asxl1, Atg14, Atg9b, Atosa, Atp11b, Atp2b2, Atp2b3, Atp2c2, Atp6ap2, Atp6v1a, Atp6v1c1, Atp6v1d, Atp6v1g2, Atxn1l, Axl, B3galnt2, B3galt5, B3gnt2, Bach1, Bag2, Bahcc1, Baz2b, Bbc3, Bbof1,
Bbs4, Bbx, Bcat1, Bcl11a, Bcl2, Bcl2l1, Bcl2l2, Bcl7b, Bcl9, Bcl9l, Bclaf3, Bcr, Bend4, Bet1l, Birc6, Bloc1s2, Bmp2, Bmp3, Bmp8a, Bmp8b, Brip1, Brpf3, Brwd1, Bst2, Btbd1,
Btg2, Btla, C10ORF105, C10ORF111, C10ORF76, C10ORF99, C12ORF29, C12ORF74, C16ORF52, C16ORF71, C16ORF72, C16ORF82, C17ORF102, C19ORF12, C1ORF162, C1ORF21, C1qtnf7, C20ORF202, C2cd4c, C2ORF69, C2ORF88, C3ORF22, C4ORF19, C5ORF24, C5ORF30,
C5ORF63, C5ORF64, C6, C6ORF132, C6ORF201, C7, C8ORF46, C8ORF86, C9ORF40, C9ORF47, Ca9, Cab39, Cables2, Cacna1c, Cacnb4, Cacng4, Cadm1, Cadm3, Calb1, Calml4, Calu, Camk2n1, Capn1, Capn5, Casc3,
Cbarp, Cbll1, Cbx5, Ccbe1, Ccdc102a, Ccdc116, Ccdc117, Ccdc141, Ccdc198, Ccdc50, Ccdc68, Ccdc85c, Ccdc91, Ccl22, Ccnb1, Ccne2, Ccnj, Ccnyl1, Ccr5, Ccsap, Ccser1, Cd109, Cd151, Cd226, Cd2ap,
Cd59a, Cd93, Cdc14a, Cdc27, Cdc40, Cdh1, Cdh11, Cdh6, Cdhr1, Cdk16, Cdk6, Cdkl2, Cdkn2b, Cds2, Celf1, Celf2, Celf5, Celsr1, Cemip, Cep170, Cep170b, Cep350, Cep57, Cep83, Cep85l,
Cers6, CES3, Cfap77, Cggbp1, Chchd3, Chmp7, Chrac1, CHURC1-FNTB, Ciao3, Cisd2, Ckap2l, Clca2, Clcn5, Clcn6, Cldn10, Cldn19, Cldn3, Clec4d, Clec4n, Clec7a, Clip4, Clmn, Clspn, Clybl, Cmtm4,
Cmtm6, Cnih3, Cnksr3, Cnot6l, Cnr1, Cntnap2, Col4a1, Col4a3, Colec11, Commd8, Coro2a, Cpa6, Cpeb1, Cped1, Cpne6, Cps1, Creb3l1, Creb3l2, Crnkl1, Crot, Crppa, Csf1, Csf2rb, Csgalnact2, Csk,
Csnk1g1, Csnk1g3, Csnk2a1, Cstf2t, Ctcf, Ctdspl, Ctif, Ctnna3, Ctsc, CTSV, Cttnbp2, Cttnbp2nl, Cul3, Cul5, Cwc15, Cx3cl1, Cxcl2, Cxcl3, Cxcr2, Cybb, Cyp26b1, Cyp2s1, Cyp4v3, Cyp8b1, Cys1,
Dag1, Dagla, Dapk2, Dcaf17, Dcdc2b, Dclk1, Dcn, Dcp2, Dcun1d3, Dcun1d5, Ddhd1, Ddhd2, Ddost, Ddx3x, Dedd2, Dennd2b, Denr, Dgki, Diaph1, Dido1, Disc1, Dkk2, Dkk3, Dlg2, Dlgap1,
Dlgap2, Dlst, Dnajb14, Dnajc16, Dnajc22, Dnajc24, Dnali1, Dnm3, Dock5, Dok4, Dok6, Dpp10, Dpysl2, Drp2, Drc2, Dsc2, DSCR4, Dsg2, Dtna, Dtx4, Duox2, Dusp16, Dynap, Dync1li2, E2f6, Ebf1,
Edem1, Eef2kmt, Eeig1, Efhd2, Efr3a, Egfl8, Egr2, Ehd1, Ehd4, Ehhadh, Eid2b, Eif1ax, Eif4g2, Elavl2, Elf5, Elfn2, Elmo1, Elmod3, Eln, Elovl5, Elovl6, Emb, Eml6, Emp2, Enkur,
Enpep, Enpp2, Enpp4, Enpp6, Entpd5, Entr1, Entrep2, Epb41l2, Epb41l3, Epha5, Ephb1, Ephx3, Epm2aip1, Eprs1, Eps15, Epx, Erbb4, Erbin, Erc1, Erc2, Erlin2, Ermp1, Ero1b, Esco2, Espnl,
Esrp2, Etfrf1, Exoc5, Exph5, Extl1, Extl2, EYS, F11, F5, Fads1, FAM133A, Fam167a, Fam20b, Fam219b, Fam234b, Fam3b, Fam78b, Fam81a, Far1, Fastkd2, Fblim1, Fbn1, Fbn2, Fbxl20, Fbxo28,
Fbxo40, Fbxo43, Fcsk, Fdcsp, Fem1c, Fen1, Ffar2, Fgd4, Fgd6, Fgf1, Fgf11, Fgf2, Fgf9, Fhl3, Flrt2, Flt4, Fmnl3, Fnbp1l, Fndc5, Fndc8, Fntb, Foxd4, FOXD4L1, FOXD4L3, FOXD4L4,
FOXD4L6, Foxn2, Foxn3, Foxp2, Foxq1, Fras1, Frmd4a, Frmd7, Frs2, Fshb, Fsip1, Fstl3, Fstl5, Fuca2, Fut9, Fxr1, Fyb1, Fyco1, Fzd3, G2e3, Gabpa, Gad2, Galnt10, Galnt16, Galnt2,
Gata3, Gata5, Gatad2b, Gc, Gba2, Gbp2b, Gclm, Gdap1, Gdpd4, Get1, Gfap, Gfral, Gigyf2, Git1, Gja3, Gjb2, Gk5, Gldn, Gli3, Glra3, Glrx5, Gls, Glud1, Cycs, Gmnc,
Gna12, Gna13, Gnb1l, Gnb2, Gnb5, Gng12, Gng2, Gng5, Golm1, Golt1b, Gosr1, Gpat4, Gpbp1, Gpr107, Gpr155, Gpr156, Gpr161, Gpr173, Gpr180, Gpr26, Gpr83, Gpr85, Gprin1, Gpx3, Gramd1c,
Grik3, Grin3a, Grip2, Grk6, Grm5, Grpel2, Grwd1, Gse1, Gspt1, Gstm5, Gucd1, Gucy1a1, Gypa, Gys1, Gzf1, H3c8, H6pd, Habp4, Hand2, Hapln1, Hdac11, Hdac4, Hdac5, Hdac7, Hdac9,
Hecw2, Heg1, Helz2, Hephl1, Herc4, Herpud2, Hgs, Hgsnat, Hhat, Hif3a, Hipk2, HLA-DMA, HLA-DOA, Hltf, Hmbs, Hnf4g, Hnrnph3, Hook1, Hook3, Hoxc13, Hoxd11, Hr, Hs2st1, Hs6st1, Hs6st3,
Hsd11b1, Hsd17b6, Hspa12a, Hspa13, Htr1f, Hunk, Hycc2, Iba57, Ica1l, Ice2, Id4, Iffo2, Ifit2, Ift57, Igdcc3, Igf1r, Igf2bp1, Igf2bp3, Igfbp5, Igsf1, Igsf3, Ihh, Ikzf1, Ikzf2, Ikzf4,
Il18bp, Il1b, Il23a, Il2ra, Il7, Ildr2, Ilf2, Inf2, Ino80d, Inpp5f, INS, Insyn2a, Ipmk, Ipo11, Ipo7, Ipo8, Ipo9, Ippk, Iqch, Irf6, Irf8, Irx2, Itih5, Itm2a, Itpa,
Itpk1, Itpr2, Jade1, Jag1, Jak2, Jakmip3, Jdp2, Jmjd6, Josd2, Kalrn, Kansl1l, Kash5, Kat2b, Katnbl1, Kazn, Kbtbd13, Kbtbd2, Kcnc1, Kcne3, Kcnip1, Kcnj10, Kcnj13, Kcnk10, Kcnk7, Kcnma1,
Kcnn3, Kcnn4, Kctd1, Kctd2, Kctd5, Kdm1b, Kdr, KIAA0754, KIAA1211, KIAA1324L, KIAA1522, KIAA1755, Kif14, Kif1b, Kif24, Kirrel1, Klf12, Klf5, Klf6, Klf9, Klhl28, Klhl3, Klhl32, Klhl5, Klk10,
Kras, Krt71, KRTAP2-2, Krtcap3, Ksr1, Ksr2, Ky, L3mbtl1, Lamc1, Lamp2, Lancl2, Lancl3, Large1, Lat, Lck, Nrl, Lcor, Lcorl, Ldb3, Lepr, Letmd1, Lgals8, Lgi4, Lhfpl2, Lhfpl3,
Lig4, Limd1, Lin9, Lipa, Lmnb1, Lmod1, Lnpep, Lnpk, Lonrf1, Lpar6, Lpp, Lrch1, Lrp11, Lrp4, Lrrc19, Lrrc41, Lrrc49, Lrrc51, Lrrc58, Lrrc8c, Lrrfip1, Lrrfip2, Lrrtm4, Lsm14b, Ltbp1,
Ltbp2, Luzp2, Ly86, Lysmd3, Lzts3, Macf1, Bap1, Magi2, Man1a2, Manba, Maneal, Map1b, Map2k1, Map3k12, Map3k13, Map4, Map7, Mapk10, Marchf1, Marchf9, Marcks, Mark4, Matr3, Mbip, Mbl2,
Mblac2, Mbnl3, Mbtps1, Mbtps2, Mcc, Mcf2l, Mcts1, Mdga1, Mdh2, Mecom, Med13, Med26, Megf8, Mep1a, Met, Mettl16, Mettl8, Mfap1a, Mfn1, MFSD4B, Mgat3, Mgll, Mgmt, Mical3, Mid1,
Mid2, Mier3, Mims2, Mipol1, Mkln1, Mlec, Mllt10, Mmd, Mmgt1, Mmp16, Mmp24, Mob1b, Mob4, Mocs1, Mgat1, Mon2, Morc1, Mpi, Mpig6b, Mpp2, Mpz, Mr1, Mras, Mrc2, Mrgprx2,
Mrpl4, Mrpl42, Mrtfa, Mrtfb, Ms4a15, Msantd3, Msmp, Msrb1, Mtch2, Mtf1, Mtnr1b, Mtpn, Mtx2, Mtx3, Muc6, Mxd4, Mybl1, Myh15, Myh9, Myl12b, Myo10, Myo1b, Myo1e, Myo1d, Myo5a,
Myot, N4bp2l2, Naa20, Naa40, Nacc2, Nadk2, Nanos1, Nap1l1, Nap1l3, Nat14, Nav3, Ncan, Ncapg, Ncoa4, Ncor1, Ncs1, Ncstn, Ndfip2, Ndp, Ndst1, Ndst3, Ndufb4, Ndufc2, Nebl, Nedd4,
Nedd4l, Nek1, Nek11, Neurl4, Nexmif, Nf1, Nfam1, Nfat5, Nfatc2ip, Nfe2l2, Nfia, Nfix, Nfkbil1, Nfx1, Nfyb, Ngef, Ngfr, Nhlrc1, Nhlrc4, Nicn1, Nid1, Nipa1, Nipa2, Nipal3, Nkain2,
Nkx2-9, Nlk, Nlrc5, Nme3, Nme4, Nmur1, Nol6, Npas3, Npff, Cnp, Npr3, Npy, Nr1d1, Nr3c1, Nr5a2, Nrip1, Nt5c3, Nt5e, Ntrk2, Nucks1, Nudcd3, Nuf2, Numbl, Nup58, Nxph3,
Nyap2, Nyx, Ogn, Opa3, Opcml, Opn3, Opn5, Oprl1, Osbpl6, Osgin2, Ostm1, Ovol1, Pabir2, Pabpc4l, Pacs1, Pafah1b2, Pakap, Pag1, Paqr4, Parpbp, Parva, Patl1, Pax9, PBOV1, Pbrm1,
Pbx1, Pcdh17, Pcdh18, Pcdhb13, Pcgf6, Pclo, Pcsk6, Pctp, Pde7a, Pdgfra, Pdgfrb, Pdik1l, Pdk3, Pdpk1, Pdss2, Pdyn, Pdzrn3, Pepd, Pet117, Pex5l, Pex7, Pgap2, Pggt1b, Pgm2l1, Pgm3,
Pgr, Phactr2, Phc3, Phf11, Phf6, Phldb2, Phlpp1, Piezo2, Pik3ap1, Pik3r3, Pimreg, Pin1, Pip4k2a, Pipox, Pitx2, Pkhd1, Pklr, Pkn2, Pknox1, Pla2g15, Plagl2, Plcl1, Pld2, Plekha8, Plekhg3,
Plekhh1, Plekhh2, Pln, Plod1, Plpbp, Plpp1, Plxna4, Plxnc1, Pm20d2, Pmm2, Pmpcb, Pnkd, Pnn, Podxl2, Pola1, Poldip2, Pole, Ppara, Ppargc1a, Ppfia2, Ppm1k, Ppp1cc, Ppp1r9a, Ppp2r3a, Ppp4r4,
Ppp6r3, Pptc7, Prap1, Prdm1, Prdm8, Prep, Prf1, Mbp, Prkaa1, Prkab2, Prkca, Prkcq, Prkd3, Prlr, Prok1, Prpf40b, Prr11, Prr14l, Prr9, Prrg4, Prss23, Psen1, Pstk, Ptar1, Ptbp3,
Ptgfr, Ptk7, Ptp4a3, Ptpn13, Ptpn2, Ptpn7, Ptprd, Ptpre, Ptprg, Ptprt, Ptprz1, Pttg1ip, Purb, Purg, Pus10, Pwp2, Pwwp2a, Pmp22, Qki, Qtrt2, R3hdm1, Rab11fip2, Rab15, Rab22a, Rab31,
Rab3gap2, Rab5b, Rac1, Rad21, Rai14, Rala, Ralgps1, Ranbp17, Ranbp2, Rap1b, Rap1gds1, Rarb, Rasa3, Rasgrp4, Rbak, Rbbp4, Rbbp9, Rbm12, Rbm14, Rbm22, Rbm33, Rbm39, Rbm41, Rbm5, Rbms3,
Rc3h1, Rcan3, Rcc2, Reck, Reps2, Rffl, Rfk, Rfx2, Rfx7, Rgl2, Rgmb, Rgs4, Rhbdd1, Rhobtb1, Rhobtb2, Rhot1, Rhou, Ric1, Ric8a, Ric8b, Rimkla, Rimklb, Rims3, Rims4, Rassf4,
Rit1, Rlim, Rmdn1, Rnase13, Rnaseh2b, Rnf13, Rnf144a, Rnf169, Rnf170, Rnf19a, Rnf24, Rnf7, Robo2, Rora, Rprd1a, Rprd2, Rps6ka1, Rps6ka3, Rundc3b, Runx1, S1pr2, S1pr3, Sack1h, Sacm1l, SAGE1,
Sall2, Samd12, Samd5, Samtor, Sap30l, Sars1, Sash3, Sbf1, Sc5d, Scaf11, Scn8a, Scrt2, Scyl1, Sdc3, Sdhc, Sec16a, Sec22c, Sel1l, Sema5a, Sema5b, Senp8, Septin2, Septin3, Septin8, Serbp1,
Serpinb8, Serping1, Sertad3, Setbp1, Sft2d3, Sgcb, Sgcd, Sgsm1, Sh3gl2, Sh3rf1, Sh3tc2, Shank2, Shank3, She, Shisa2, Shisa7, Shisa9, Shroom3, SIAH1, Sir2l1, Six4, Six5, Ski, Slain1, Slamf7,
Slc10a4, Slc10a7, Slc12a5, Slc12a8, Slc16a1, Slc16a6, Slc16a9, Slc17a4, Slc17a6, Slc18a2, Slc1a2, Slc1a7, Slc23a1, Slc24a3, Slc24a4, Slc25a12, Slc25a16, Slc25a23, Slc25a34, Slc25a35, Slc25a45, Slc26a4, Slc2a1, SLC2A4RG, Slc30a5,
Slc30a6, Slc30a7, Slc30a8, Slc35a5, Slc35b4, Slc35f6, Slc36a1, Slc36a2, Slc36a4, Slc38a1, Slc38a2, Slc39a1, Slc45a2, Slc4a1, Slc4a4, Slc60a1, Slc6a17, Slc6a19, Slc6a4, Slc6a6, Slc72a1, Slc7a11, Slc7a14, Slc7a6, Slco3a1,
Slmap, Slpi, Smad2, Smad4, Smad5, Smco3, Smim15, Smox, Smpd3, Snca, Snrnp40, Snrpf, Sntb2, Snx2, Snx27, Snx30, Sobp, Socs3, Socs4, Sorbs1, Sorcs1, Sorl1, Sort1, Sox4, Spaca1,
Spag9, Spata2l, Spats2l, Specc1l, Spef1, Spire1, Spns2, Spock1, Spock2, Spock3, Spred1, Spry4, Sptb, Sptbn1, Sptbn5, Srcap, Srf, Srgap3, Srrm4, Srsf1, Srsf10, Srsf3, Srxn1, Ss18l1, Ssr1,
Sstr1, SSX2, SSX2B, St3gal1, St6galnac2, Stard5, Stat1, Stau1, Stau2, Stk17b, Stmn2, Stradb, Strn, Strn3, Stx7, Stxbp5l, Sulf1, Sult2b1, Supt16, Susd6, Sv2b, Syndig1, Synj1, Sys1, Syt11,
Syt4, Syvn1, Tada2b, Taf1, Taf5l, Taf9b, Tanc2, Taok1, Tars3, Tbc1d22b, Tbc1d24, Tbc1d30, Tbr1, Tc2n, Tcaf1, Tcf15, Tead1, Tent2, Tent4a, Tent5a, Tent5d, Tet1, Tet2, Tfcp2l1, Tfec,
Tfpi2, Tgfbr1, Tgm4, Thap11, Thap2, Thbs2, Thumpd3, Thy1, Timm23, Timm8b, Timm9, Tjp1, Tlr5, Tlr8, Tm9sf4, Tmc8, Tmem106c, Tmem117, Tmem123, Tmem132a, Tmem135, Tmem170b, TMEM189-UBE2V1, Tmem201, Tmem204,
Tmem229a, Tmem230, Tmem232, Tmem245, TMEM257, Tmem260, Tmem35b, Tmem40, Tmem63c, Tmem71, Tmigd1, Tmod2, Tmpo, Tmtc2, Tmx3, Tmx4, Tnfaip8, Tnfaip8l2, Tnfrsf11a, Tnfrsf21, Tnfsf15, Tnfsf8, Tnpo1, Tollip, Tor3a,
Tox, Lcp1, TP63, Tpcn1, Tpd52l1, Tph2, Tppp, Trabd, Trak2, Tram1l1, Trank1, Trappc6b, Trhde, Trim26, Trim32, Trim33, Trim5, Trim54, Trim58, Trim60, Trio, Trip11, Trpc7, Trpm5, Trpm8,
Tsc1, Tsc22d2, Tshz2, Tspan12, Tssk2, Ttk, Ttc33, Ttyh1, Ttyh2, Ttyh3, Tusc3, Twsg1, Txlna, Txndc16, Txndc5, Uaca, Ube2b, Ube2d4, Ube2v1, Ube3d, Ubl4a, Ubn2, Ubqln4, Ubr5, Uck2,
Unc5c, Unc80, Usb1, Usp24, Usp33, Usp51, UTP14C, Utrn, Vcl, Vcpip1, Vdac1, Vegfa, Vezf1, Vgll3, Vipr1, Vipr2, Virma, Vpreb3, Vps13a, Vps13b, Vps13d, Vps18, Vps26b, Vps53, Vsig10,
Vsir, Vstm4, Vti1a, Wbp1l, Wdfy1, Wdr20, Wdr3, Wdr4, Wdr43, Wdr55, Wnk2, Wnk4, Wnt1, Wnt11, Wnt4, Wscd1, Xk, Xpr1, Ydjc, Yes1, Yipf6, Ywhag, Ywhaq, Zbtb10, Zbtb11,
Zbtb4, Zbtb43, Zc3h11a, Zc3h12b, Zcchc2, Zcchc24, Zdhhc15, Zdhhc18, Zdhhc2, Zdhhc22, Zdhhc3, Zeb1, Zfand1, Zfat, Zfp106, Zfp277, Zfp354c, Zfp365, Zfp385c, Zfp46, Zfp507, Zfp608, Zfp629, Zfp652, Zfp654,
Zfp655, Zfp697, Zfp704, Zfp710, Zfp770, Zfp800, Zfp827, Zfx, Zfyve1, Zhx1, Zic1, Zim2, Zkscan2, Zkscan8, Zmat3, Zmiz1, Zmpste24, Zmym2, Zmym4, ZNF483, ZNF605, ZNF606, ZNF646, ZNF862, Znfx1,
Znrf1, Znrf3, Zscan12, Zscan2, Zswim4, Zswim6, Zxdb, Zxdc, Zzz3
